Organism: Homo sapiens
Source: MSigDB 2026.2.Hs, Human Phenotype Ontology

Members (61):
- ASAH1 (N-acylsphingosine amidohydrolase 1)
- BACH2 (BACH transcriptional regulator 2)
- BCL10 (BCL10 immune signaling adaptor)
- BCL11A (BCL11 transcription factor A)
- BIRC3 (baculoviral IAP repeat containing 3)
- BTNL2 (butyrophilin like 2)
- C4A (complement C4A (Chido/Rodgers blood group))
- CASP10 (caspase 10)
- CAV1 (caveolin 1)
- CCN2 (cellular communication network factor 2)
- CCR1 (C-C motif chemokine receptor 1)
- CCR6 (C-C motif chemokine receptor 6)
- CTLA4 (cytotoxic T-lymphocyte associated protein 4)
- DCLRE1C (DNA cross-link repair 1C)
- DOCK2 (dedicator of cytokinesis 2)
- ERAP1 (endoplasmic reticulum aminopeptidase 1)
- FAS (Fas cell surface death receptor)
- FASLG (Fas ligand)
- FOXP1 (forkhead box P1)
- GBA1 (glucosylceramidase beta 1)
- HBB (hemoglobin subunit beta)
- HBG1 (hemoglobin subunit gamma 1)
- HBG2 (hemoglobin subunit gamma 2)
- HLA-B (major histocompatibility complex, class I, B)
- HLA-DPA1 (major histocompatibility complex, class II, DP alpha 1)
- HLA-DPB1 (major histocompatibility complex, class II, DP beta 1)
- HLA-DRB1 (major histocompatibility complex, class II, DR beta 1)
- IFNGR1 (interferon gamma receptor 1)
- IL10 (interleukin 10)
- IL12A (interleukin 12A)
- IL12A-AS1 (IL12A antisense RNA 1)
- IL23R (interleukin 23 receptor)
- IL2RA (interleukin 2 receptor subunit alpha)
- IRF5 (interferon regulatory factor 5)
- KLF1 (KLF transcription factor 1)
- KLRC4 (killer cell lectin like receptor C4)
- LPIN2 (lipin 2)
- MALT1 (MALT1 paracaspase)
- MEFV (MEFV innate immunity regulator, pyrin)
- MYD88 (MYD88 innate immune signal transduction adaptor)
- NKX2-1 (NK2 homeobox 1)
- PDGFRA (platelet derived growth factor receptor alpha)
- PRIM1 (DNA primase subunit 1)
- PRTN3 (proteinase 3)
- PTPN22 (protein tyrosine phosphatase non-receptor type 22)
- RAB27A (RAB27A, member RAS oncogene family)
- RAG1 (recombination activating 1)
- RAG2 (recombination activating 2)
- SDHA (succinate dehydrogenase complex flavoprotein subunit A)
- SDHB (succinate dehydrogenase complex iron sulfur subunit B)
- SDHC (succinate dehydrogenase complex subunit C)
- SFTPB (surfactant protein B)
- SLC34A2 (solute carrier family 34 member 2)
- SLC41A1 (solute carrier family 41 member 1)
- SMPD1 (sphingomyelin phosphodiesterase 1)
- STAT4 (signal transducer and activator of transcription 4)
- TLR4 (toll like receptor 4)
- TSC1 (TSC complex subunit 1)
- TSC2 (TSC complex subunit 2)
- UBA1 (ubiquitin like modifier activating enzyme 1)
- UBAC2 (UBA domain containing 2)

Set: HP_PULMONARY_INFILTRATES
Pulmonary infiltrates
Exact source: HP:0002113
